Structure: olfactory tubercle
Species: Mus musculus
Database: Alliance of Genome Resources curated wild-type expression
Identifier: EMAPA:35616
Synonyms: olfactory tuberculum
Parent terms: part of olfactory cortex
Child terms with annotated genes: islands of Calleja (7)
Aspect: anatomical structure

Genes expressed here (74):
- Adam11 (a disintegrin and metallopeptidase domain 11): (TS28, RNA in situ) PMID:12088751
- Atrnl1 (attractin like 1): (TS28, RNA in situ) PMID:14531729
- Bcl11a (BCL11 transcription factor A): (TS28, knock-in reporter) PMID:27453576
- Bcl11b (B cell leukemia/lymphoma 11B): (TS26, immunohistochemistry) PMID:22923088
- Crhr1 (corticotropin releasing hormone receptor 1): (TS28, RNA in situ) PMID:29786085
- Dmrta2 (doublesex and mab-3 related transcription factor like family A2): (TS26, RNA in situ) PMID:41630050
- Efna5 (ephrin A5): (TS27, immunohistochemistry) PMID:20738842
- Elmo1 (engulfment and cell motility 1): (TS28, RNA in situ) PMID:31521773
- Elmo2 (engulfment and cell motility 2): (TS28, RNA in situ) PMID:31521773
- Elmo3 (engulfment and cell motility 3): (TS28, RNA in situ) PMID:31521773
- En1 (engrailed 1): (TS28, knock-in reporter) PMID:11312297
- Epha5 (Eph receptor A5): (TS28, RNA in situ) PMID:9221918; (TS25, RNA in situ) PMID:9221918
- Fam3c (FAM3 metabolism regulating signaling molecule C): (TS28, immunohistochemistry) PMID:27256505
- Fgf3 (fibroblast growth factor 3): (TS22, RNA in situ) PMID:34321999
- Foxp1 (forkhead box P1): (TS23, RNA in situ) PMID:19030180; (TS28, RNA in situ) PMID:14980377
- Foxp2 (forkhead box P2): (TS23, RNA in situ) PMID:19030180
- Foxp4 (forkhead box P4): (TS23, RNA in situ) PMID:19030180
- Fras1 (Fraser extracellular matrix complex subunit 1): (TS28, RNA in situ) PMID:32333816
- Fstl1 (follistatin-like 1): (TS28, RNA in situ) PMID:19595790
- Gad1 (glutamate decarboxylase 1): (TS28, RNA in situ) PMID:25322942
- Gpr155 (G protein-coupled receptor 155): (TS28, RNA in situ) PMID:20537985
- Gpr26 (G protein-coupled receptor 26): (TS28, RNA in situ) PMID:17363172
- Grm8 (glutamate receptor, metabotropic 8): (TS28, RNA in situ) PMID:7722646
- Hrk (harakiri, BCL2 interacting protein (contains only BH3 domain)): (TS27, RNA in situ) PMID:17535852
- Htr1a (5-hydroxytryptamine (serotonin) receptor 1A): (TS27, RNA in situ) PMID:16824687
- Isl1 (ISL1 transcription factor, LIM/homeodomain): (TS23, RNA in situ) PMID:19030180
- Jph3 (junctophilin 3): (TS28, RNA in situ) PMID:14559359
- Jph4 (junctophilin 4): (TS28, RNA in situ) PMID:14559359
- Lmo4 (LIM domain only 4): (TS23, RNA in situ) PMID:19030180; (TS27, RNA in situ) PMID:10512198
- Lrrk2 (leucine-rich repeat kinase 2): (TS28, RNA in situ) PMID:23675505; (TS28, RNA in situ) PMID:20403420
- Lrrtm1 (leucine rich repeat transmembrane neuronal 1): (TS28, RNA in situ) PMID:12676565
- Lrrtm2 (leucine rich repeat transmembrane neuronal 2): (TS28, RNA in situ) PMID:12676565
- Lrrtm3 (leucine rich repeat transmembrane neuronal 3): (TS28, RNA in situ) PMID:12676565
- Lrrtm4 (leucine rich repeat transmembrane neuronal 4): (TS28, RNA in situ) PMID:12676565
- Lsamp (limbic system-associated membrane protein): (TS28, RNA in situ) PMID:24633737
- Mapk4 (mitogen-activated protein kinase 4): (TS28, RNA in situ) PMID:20956558
- Med1 (mediator complex subunit 1): (TS28, RNA in situ) PMID:12270043
- Mef2a (myocyte enhancer factor 2A): (TS28, immunohistochemistry) PMID:9013788
- Myoc (myocilin): (TS28, RNA in situ) PMID:10320784
- Nhs (NHS actin remodeling regulator): (TS28, knock-in reporter) PMID:14564667
- Npy1r (neuropeptide Y receptor Y1): (TS28, RNA in situ) PMID:9722158
- Npy2r (neuropeptide Y receptor Y2): (TS28, RNA in situ) PMID:9722158
- Npy5r (neuropeptide Y receptor Y5): (TS28, RNA in situ) PMID:9722158
- Ophn1 (oligophrenin 1): (TS28, RNA in situ) PMID:12932438
- Pax6 (paired box 6): (TS26, RNA in situ) PMID:11050125
- Pcdh11x (protocadherin 11 X-linked): (TS27, RNA in situ) PMID:15905963
- Pcdh7 (protocadherin 7): (TS27, RNA in situ) PMID:15905963
- Pcdh9 (protocadherin 9): (TS27, RNA in situ) PMID:15905963
- Penk (preproenkephalin): (TS28, knock-in reporter) PMID:25071457
- Phactr1 (phosphatase and actin regulator 1): (TS28, RNA in situ) PMID:22766235
- Pou2f2 (POU domain, class 2, transcription factor 2): (TS28, RNA in situ) PMID:1550677
- Ppp1r1b (protein phosphatase 1, regulatory inhibitor subunit 1B): (TS27, immunohistochemistry) PMID:27480591; (TS28, immunohistochemistry) PMID:27480591
- Ppp1r9b (protein phosphatase 1, regulatory subunit 9B): (TS28, RNA in situ) PMID:14550532
- Prmt8 (protein arginine N-methyltransferase 8): (TS28, RNA in situ) PMID:17512914
- Rarb (retinoic acid receptor, beta): (TS27, immunohistochemistry) PMID:9240560
- Rasd2 (RASD family, member 2): (TS28, RNA in situ) PMID:15199135
- Reln (reelin): (TS27, RNA in situ) PMID:9182958
- Rxrg (retinoid X receptor gamma): (TS23, RNA in situ) PMID:19030180
- Ryr1 (ryanodine receptor 1, skeletal muscle): (TS28, RNA in situ) PMID:10788707
- Ryr2 (ryanodine receptor 2, cardiac): (TS28, RNA in situ) PMID:10788707
- Ryr3 (ryanodine receptor 3): (TS28, RNA in situ) PMID:10788707
- Six3 (sine oculis-related homeobox 3): (TS27, RNA in situ) PMID:15973738; (TS23, RNA in situ) PMID:19030180
- Slc17a5 (solute carrier family 17 (anion/sugar transporter), member 5): (TS28, immunohistochemistry) PMID:16023578
- Slc29a4 (solute carrier family 29 (nucleoside transporters), member 4): (TS28, RNA in situ) PMID:17408864; (TS28, immunohistochemistry) PMID:17408864
- Smarcd3 (SWI/SNF related BAF chromatin remodeling complex subunit D3): (TS28, RNA in situ) PMID:14701856
- Socs2 (suppressor of cytokine signaling 2): (TS27, RNA in situ) PMID:10867663; (TS28, RNA in situ) PMID:10867663
- Sox1 (SRY (sex determining region Y)-box 1): (TS23, RNA in situ) PMID:19030180; (TS26, immunohistochemistry) PMID:23684982
- Th (tyrosine hydroxylase): (TS27, immunohistochemistry) PMID:27480591
- Tsc22d4 (Tsc22 domain family, member 4): (TS28, RNA in situ) PMID:15895388
- Usp8 (ubiquitin specific peptidase 8): (TS28, immunohistochemistry) PMID:20633544
- Wfs1 (wolframin ER transmembrane glycoprotein): (TS27, RNA in situ) PMID:24694561; (TS28, RNA in situ) PMID:24694561
- Xbp1 (X-box binding protein 1): (TS28, RNA in situ) PMID:17890727
- Zfhx3 (zinc finger homeobox 3): (TS23, RNA in situ) PMID:19030180
- Zfp503 (zinc finger protein 503): (TS28, immunohistochemistry) PMID:23684982; (TS26, immunohistochemistry) PMID:23684982; 1 more

Further genes annotated to more specific terms (1):
- Drd3 (dopamine receptor D3)
